GO term: establishment or maintenance of actin cytoskeleton polarity
Species: Canis lupus familiaris
Database: Gene Ontology annotations
Description: Any cellular process that results in the specification, formation or maintenance of polarized actin-based cytoskeletal structures.
Identifier: GO:0030950
Parent terms: is a actin cytoskeleton organization; is a establishment or maintenance of cytoskeleton polarity
Aspect: biological process
Evidence codes: IEA electronic annotation; ISS sequence or structural similarity

Genes annotated directly (2):
- AQP1 (aquaporin 1): involved in, ISS; IEA
- ARHGAP35 (Rho GTPase activating protein 35): involved in, ISS; IEA
